phobic disorder
Homo sapiens, Harmonizome dataset DISEASES Text-mining Gene-Disease Association Evidence Scores

An anxiety disorder where fear and anxiety are triggered by a specific stimulus or situation. (Human Disease Ontology, DOID_591)

Set type: disease
Association: gene-disease associations from automated text-mining of biomedical literature
Measurement: association by text-mining

Genes (89):
- MAOA (monoamine oxidase A)
- USP39 (ubiquitin specific peptidase 39)
- OPRK1 (opioid receptor kappa 1)
- SLC6A4 (solute carrier family 6 member 4)
- SPX (spexin hormone)
- PTK7 (protein tyrosine kinase 7 (inactive))
- GOLPH3 (golgi phosphoprotein 3)
- CCKBR (cholecystokinin B receptor)
- KCTD5 (potassium channel tetramerization domain containing 5)
- HTR1A (5-hydroxytryptamine receptor 1A)
- RGS7 (regulator of G protein signaling 7)
- ADORA2A (adenosine A2a receptor)
- SNRPD2 (small nuclear ribonucleoprotein D2 polypeptide)
- RGS2 (regulator of G protein signaling 2)
- NPY5R (neuropeptide Y receptor Y5)
- MAP2K5 (mitogen-activated protein kinase kinase 5)
- RNASE2 (ribonuclease A family member 2)
- DCXR (dicarbonyl and L-xylulose reductase)
- HTR2A (5-hydroxytryptamine receptor 2A)
- COMT (catechol-O-methyltransferase)
- SLC6A2 (solute carrier family 6 member 2)
- AMY1C (amylase alpha 1C)
- AMY1A (amylase alpha 1A)
- AMY1B (amylase alpha 1B)
- WDHD1 (WD repeat and HMG-box DNA binding protein 1)
- ORM1 (orosomucoid 1)
- NPY1R (neuropeptide Y receptor Y1)
- BPI (bactericidal permeability increasing protein)
- TPH2 (tryptophan hydroxylase 2)
- CAMKK2 (calcium/calmodulin dependent protein kinase kinase 2)
- CTNND2 (catenin delta 2)
- UST (uronyl 2-sulfotransferase)
- P2RX4 (purinergic receptor P2X 4)
- NBPF8 (NBPF member 8)
- TRDN (triadin)
- ADAM28 (ADAM metallopeptidase domain 28)
- SIM2 (SIM bHLH transcription factor 2)
- NPSR1 (neuropeptide S receptor 1)
- SLC45A2 (solute carrier family 45 member 2)
- RORA (RAR related orphan receptor A)
- ATG4C (autophagy related 4C cysteine peptidase)
- OR6B2 (olfactory receptor family 6 subfamily B member 2)
- ASPM (assembly factor for spindle microtubules)
- ASIC1 (acid sensing ion channel subunit 1)
- SNRPD1 (small nuclear ribonucleoprotein D1 polypeptide)
- LPP (LIM domain containing preferred translocation partner in lipoma)
- NAA50 (N-alpha-acetyltransferase 50, NatE catalytic subunit)
- OR10K1 (olfactory receptor family 10 subfamily K member 1)
- OR10R2 (olfactory receptor family 10 subfamily R member 2)
- MEGF6 (multiple EGF like domains 6)
- CEACAM8 (CEA cell adhesion molecule 8)
- POLI (DNA polymerase iota)
- GRPR (gastrin releasing peptide receptor)
- NCR3 (natural cytotoxicity triggering receptor 3)
- BDNF (brain derived neurotrophic factor)
- CARS1 (cysteinyl-tRNA synthetase 1)
- FMR1 (fragile X messenger ribonucleoprotein 1)
- GLO1 (glyoxalase I)
- NBPF10 (NBPF member 10)
- POMC (proopiomelanocortin)
- P2RX7 (purinergic receptor P2X 7)
- ADRA1D (adrenoceptor alpha 1D)
- DRD4 (dopamine receptor D4)
- CRH (corticotropin releasing hormone)
- CCK (cholecystokinin)
- NPY (neuropeptide Y)
- CREM (cAMP responsive element modulator)
- OR4F29 (olfactory receptor family 4 subfamily F member 29)
- GAD1 (glutamate decarboxylase 1)
- ADA (adenosine deaminase)
- IARS1 (isoleucyl-tRNA synthetase 1)
- GAD2 (glutamate decarboxylase 2)
- TACR1 (tachykinin receptor 1)
- MCM8 (minichromosome maintenance 8 homologous recombination repair factor)
- BRCA1 (BRCA1 DNA repair associated)
- TPH1 (tryptophan hydroxylase 1)
- FOXP2 (forkhead box P2)
- FGD1 (FYVE, RhoGEF and PH domain containing 1)
- SLC2A2 (solute carrier family 2 member 2)
- TAC1 (tachykinin precursor 1)
- BRCA2 (BRCA2 DNA repair associated)
- PGR (progesterone receptor)
- IVL (involucrin)
- SAA1 (serum amyloid A1)
- PRRC2A (proline rich coiled-coil 2A)
- TNFSF13B (TNF superfamily member 13b)
- MAOB (monoamine oxidase B)
- CDKN1B (cyclin dependent kinase inhibitor 1B)
- HRAS (HRas proto-oncogene, GTPase)
